Organism: Mus musculus
Source: miEAA, GO Annotations indirect mature

microRNAs (43):
mmu-miR-129-5p, mmu-miR-377-3p, mmu-miR-362-5p, mmu-miR-669f-3p, mmu-miR-466j, mmu-miR-450b-3p, mmu-miR-344d-3p, mmu-miR-124-3p, mmu-miR-466i-5p, mmu-miR-369-3p, mmu-miR-697, mmu-miR-374b-5p, mmu-miR-1903, mmu-miR-1936, mmu-miR-467h, mmu-miR-466d-5p, mmu-miR-466l-5p, mmu-miR-344e-3p, mmu-miR-467e-5p, mmu-miR-511-3p, mmu-miR-207, mmu-miR-24-3p, mmu-miR-149-5p, mmu-miR-3100-5p, mmu-miR-155-5p,
mmu-miR-1892, mmu-miR-466n-5p, mmu-miR-223-3p, mmu-miR-669m-5p, mmu-miR-151-5p, mmu-miR-466m-5p, mmu-miR-410-3p, mmu-miR-466f, mmu-miR-3074-2-3p, mmu-miR-677-5p, mmu-miR-466k, mmu-miR-374c-5p, mmu-miR-758-3p, mmu-miR-5110, mmu-miR-340-5p, mmu-miR-7b-5p, mmu-miR-466h-5p, mmu-miR-466f-5p

microRNA set: regulation of endothelial cell migration (GO:0010594)
